Organism: Rattus norvegicus
Source: Gene Ontology annotations
Aspect: molecular function
Evidence codes: IBA biological aspect of ancestor; IDA direct assay; IEA electronic annotation; IPI physical interaction; ISO sequence orthology; ISS sequence or structural similarity

Genes annotated directly (40):
- Akap5 (A-kinase anchoring protein 5): enables, IPI with Dlg4 (occurs in forebrain; occurs in synapse) PMID:10939335; ISO
- Baiap2 (BAR/IMD domain containing adaptor protein 2): enables, IPI with Shank3 PMID:12421375; IPI with Dlg2 PMID:15673667; IPI with Dlg4 PMID:15758177
- Casp1 (caspase 1): enables, IPI with Pycard PMID:19416975
- Casp4 (caspase 4): enables, IPI with Pycard PMID:19416975
- Chrna7 (cholinergic receptor nicotinic alpha 7 subunit): enables, IDA PMID:22593058
- Cit (citron rho-interacting serine/threonine kinase): enables, IPI with Dlg4 PMID:9870942; ISO
- Crk (CRK proto-oncogene, adaptor protein): enables, IPI with Bcar1 PMID:20623582
- Dlg4: enables, IPI with UniProtKB:P24587 (occurs in brain) PMID:10939335; IPI with UniProtKB:P24587 (occurs in forebrain; occurs in synapse) PMID:10939335; IPI with UniProtKB:P24588 PMID:10939335; ISS; 2 more
- Dlgap3 (DLG associated protein 3): enables, IPI with Shank3 PMID:10433269
- Dynll1 (dynein light chain LC8-type 1): enables, IPI with Gphn PMID:12097491
- Dynll2 (dynein light chain LC8-type 2): enables, IPI with Gphn PMID:12097491
- Git1 (GIT ArfGAP 1): enables, IPI with Pxn PMID:12629171
- Gria1 (glutamate ionotropic receptor AMPA type subunit 1): enables, IPI with UniProtKB:P24587 (occurs in brain) PMID:10939335; IPI with Dlg1 PMID:14597197; IPI with Dlg1 PMID:23460828
- Gria2 (glutamate ionotropic receptor AMPA type subunit 2): enables, IPI with Dlg4 PMID:10414981
- Grik1 (glutamate ionotropic receptor kainate type subunit 1): enables, IDA PMID:12597860
- Grik2 (glutamate ionotropic receptor kainate type subunit 2): enables, IDA PMID:12597860
- Grin2a (glutamate ionotropic receptor NMDA type subunit 2A): enables, IPI with Dlg4 (occurs in cerebral cortex) PMID:20847060; IPI with Dlg4 PMID:22375001
- Grin2b (glutamate ionotropic receptor NMDA type subunit 2B): enables, IPI with Dlg4 PMID:17270176
- Grk2 (G protein-coupled receptor kinase 2): enables, IPI with Cav1 PMID:28162981
- Grm2 (glutamate metabotropic receptor 2): enables, IPI with UniProtKB:O14745 PMID:28392297; IPI with UniProtKB:Q8SQG9 PMID:28392297; IEA
- Grm3 (glutamate metabotropic receptor 3): enables, IPI with UniProtKB:O14745 PMID:28392297; IPI with UniProtKB:Q8SQG9 PMID:28392297; IEA
- Homer1: enables, IPI with Shank3 PMID:10433269; IPI with Shank1 PMID:10433269
- Kcnh2 (potassium voltage-gated channel subfamily H member 2): enables, IPI with UniProtKB:P41350 (occurs in myocardium of ventricle) PMID:18923542; ISO
- Kif1b (kinesin family member 1B): enables, IPI with Dlg1 PMID:12097473; IPI with Dlg4 PMID:12097473
- Kif5a (kinesin family member 5A): enables, IDA PMID:17202468
- Lrp4 (LDL receptor related protein 4): enables, IPI with Dlg4 PMID:16819975; IPI with Dlg1 PMID:16819975
- Mapk3 (mitogen activated protein kinase 3): enables, IPI with Cav2 PMID:20455999
- Myh9 (myosin, heavy chain 9): enables, IDA PMID:21598299
- Nlrp1a (NLR family, pyrin domain containing 1A): enables, IPI with Pycard PMID:19416975
- Nos1 (nitric oxide synthase 1): enables, IPI with UniProtKB:Q13424 PMID:18591664
- Nos3 (nitric oxide synthase 3): enables, IPI with Cav1 PMID:12566108; IPI with Cav3 PMID:15007069; IEA; ISO
- P2rx7 (purinergic receptor P2X 7): enables, IPI with Pycard PMID:19416975
- P2ry1 (purinergic receptor P2Y1): enables, IPI with Dlg4 (occurs in cerebral cortex) PMID:20847060
- Panx1 (Pannexin 1): enables, IPI with Pycard PMID:19416975
- Park7 (Parkinsonism associated deglycase): enables, ISS; ISO
- Ryr2 (ryanodine receptor 2): enables, IPI with Akap6 (occurs in heart) PMID:11590243
- Shank1 (SH3 and multiple ankyrin repeat domains 1): enables, IPI with Homer1 PMID:10433269
- Shank3 (SH3 and multiple ankyrin repeat domains 3): enables, IPI with UniProtKB:P97838 PMID:10433269; IPI with Homer1 PMID:10433269; IEA; ISO
- Tcof1 (treacle ribosome biogenesis factor 1): enables, IBA; IEA; ISO
- Xiap (X-linked inhibitor of apoptosis): enables, IPI with Pycard PMID:19416975

Genes annotated directly: enables, IEA; ISO (21):
- Casp8 (caspase 8)
- Chuk (component of inhibitor of nuclear factor kappa B kinase complex)
- Cript (CXXC repeat containing interactor of PDZ3 domain)
- Dsp (desmoplakin)
- Fyn (FYN proto-oncogene, Src family tyrosine kinase)
- Grid2 (glutamate ionotropic receptor delta type subunit 2)
- Hsp90aa1 (heat shock protein 90 alpha family class A member 1)
- Kars1 (lysyl-tRNA synthetase 1)
- Kcna5 (potassium voltage-gated channel subfamily A member 5)
- Krt15 (keratin 15)
- Krt5 (keratin 5)
- Lyn (LYN proto-oncogene, Src family tyrosine kinase)
- Map2k1 (mitogen activated protein kinase kinase 1)
- Map3k7 (mitogen activated protein kinase kinase kinase 7)
- Mylk (myosin light chain kinase)
- Nck2 (NCK adaptor protein 2)
- Phf6 (PHD finger protein 6)
- Stk39 (serine threonine kinase 39)
- Trem2 (triggering receptor expressed on myeloid cells 2)
- Ubtf (upstream binding transcription factor)
- Xrcc6 (X-ray repair cross complementing 6)

Genes annotated directly: enables, ISO (31):
Braf, Oxsr1, Cacna1h, Src, Nlgn1, Nlgn3, Pde4d, Adcy6, Trem1, Ikbkb, Vim, Plcg2, Psap, Map2k2, Cdc37, Cav2, Gja1, Itpr2, Gsk3b, Krt8, Cd163, Syk, Il6st, Kcnq1, Ywhae,
Cacna1g, Scn5a, Atg4b, Dll1, Krt18, Adcy5

GO term: scaffold protein binding
Binding to a scaffold protein. Scaffold proteins are crucial regulators of many key signaling pathways. Although not strictly defined in function, they are known to interact and/or bind with multiple members of a signaling pathway, tethering them into complexes.
Identifier: GO:0097110
Parent terms: is a protein binding
